Cell type: Ic-a, Kidney
Species: Homo sapiens
Database: singleCellBase
Papers: Single cell transcriptomics identifies focal segmental glomerulosclerosis remission endothelial biomarker
Tissue: Kidney

Markers, PMID 32107344 (2):
ATP6V0D2, SLC26A7
